# IL3-mediated signaling events

Organism: Rattus norvegicus
Source: NCI-Nature Pathway Interaction Database, Enrichment Map gene sets
Note: members projected from human orthologs

Genes (24):
Bcl2l1 Cebpb Cish Cnksr1 Csf2rb Gab2 Grb2 Hdac1 Id1 Il3ra Inpp5d Jak2 Osm Pik3r1 Pim1 Prkaca Prkacb Ptpn11 Shc1 Srp9 Stat5a Stat5b Ywhag Ywhaz
